Organism: Drosophila melanogaster
Source: TFLink, small-scale evidence

Targets (6):
- ng1 (new glue 1): electrophoretic mobility shift assay [REDfly]; PMID 20965965, 9466931
- Hsp27 (Heat shock protein 27): electrophoretic mobility shift assay [REDfly]; PMID 15207730, 20965965, 8007953, 17884338
- Eip75B (Ecdysone-induced protein 75B): electrophoretic mobility shift assay [REDfly]; PMID 19340940, 20965965
- Sgs8 (Salivary gland secretion 8): electrophoretic mobility shift assay [REDfly]; PMID 20965965, 9106163
- Sgs3 (Salivary gland secretion 3): electrophoretic mobility shift assay [REDfly]; PMID 20965965, 9106163
- ng2 (new glue 2): electrophoretic mobility shift assay [REDfly]; PMID 20965965, 9466931

Transcription factor: EcR (Ecdysone receptor)
